monoamine transmembrane transporter activity (GO:0008504)
Homo sapiens, miEAA, GO Annotations indirect mature

microRNAs (149):
hsa-miR-106a-5p hsa-miR-106b-5p hsa-miR-1184 hsa-miR-1205 hsa-miR-1237-3p hsa-miR-124-3p hsa-miR-1264 hsa-miR-1272 hsa-miR-1273h-5p hsa-miR-130b-5p hsa-miR-1321 hsa-miR-1322 hsa-miR-1343-5p hsa-miR-135a-5p hsa-miR-137-3p hsa-miR-141-5p hsa-miR-142-5p hsa-miR-147a hsa-miR-148b-3p hsa-miR-149-3p hsa-miR-150-5p hsa-miR-16-5p hsa-miR-17-3p hsa-miR-17-5p hsa-miR-1827
hsa-miR-186-3p hsa-miR-20a-5p hsa-miR-20b-5p hsa-miR-23a-5p hsa-miR-23b-5p hsa-miR-24-3p hsa-miR-2467-3p hsa-miR-302a-3p hsa-miR-302b-3p hsa-miR-302c-3p hsa-miR-302d-3p hsa-miR-302e hsa-miR-30b-3p hsa-miR-30c-1-3p hsa-miR-30c-2-3p hsa-miR-3122 hsa-miR-3130-3p hsa-miR-3150a-3p hsa-miR-3158-5p hsa-miR-3175 hsa-miR-335-5p hsa-miR-3678-3p hsa-miR-3689a-3p hsa-miR-3689b-3p hsa-miR-3689c
hsa-miR-372-3p hsa-miR-373-3p hsa-miR-383-3p hsa-miR-3913-5p hsa-miR-3929 hsa-miR-3934-5p hsa-miR-3940-5p hsa-miR-3941 hsa-miR-4275 hsa-miR-4287 hsa-miR-4291 hsa-miR-431-5p hsa-miR-4330 hsa-miR-4418 hsa-miR-4445-3p hsa-miR-4478 hsa-miR-4494 hsa-miR-4507 hsa-miR-450a-1-3p hsa-miR-452-3p hsa-miR-4639-3p hsa-miR-4639-5p hsa-miR-4649-3p hsa-miR-466 hsa-miR-4672
hsa-miR-4685-3p hsa-miR-4687-5p hsa-miR-4691-5p hsa-miR-4722-5p hsa-miR-4728-5p hsa-miR-4731-5p hsa-miR-4739 hsa-miR-4753-3p hsa-miR-4756-5p hsa-miR-4768-3p hsa-miR-491-5p hsa-miR-499b-5p hsa-miR-5088-3p hsa-miR-5089-5p hsa-miR-509-3-5p hsa-miR-509-5p hsa-miR-512-3p hsa-miR-515-5p hsa-miR-519d-3p hsa-miR-519d-5p hsa-miR-519e-5p hsa-miR-520a-3p hsa-miR-520b-3p hsa-miR-520c-3p hsa-miR-520d-3p
hsa-miR-520e-3p hsa-miR-520g-3p hsa-miR-520h hsa-miR-526b-3p hsa-miR-544a hsa-miR-545-3p hsa-miR-548al hsa-miR-552-3p hsa-miR-5589-5p hsa-miR-5590-3p hsa-miR-5695 hsa-miR-5702 hsa-miR-619-5p hsa-miR-6504-3p hsa-miR-6506-5p hsa-miR-6507-3p hsa-miR-6507-5p hsa-miR-6513-5p hsa-miR-665 hsa-miR-6749-3p hsa-miR-6756-5p hsa-miR-6763-5p hsa-miR-6766-5p hsa-miR-6768-5p hsa-miR-6779-5p
hsa-miR-6780a-5p hsa-miR-6785-5p hsa-miR-6788-5p hsa-miR-6792-3p hsa-miR-6799-5p hsa-miR-6808-5p hsa-miR-6825-5p hsa-miR-6839-3p hsa-miR-6856-3p hsa-miR-6878-5p hsa-miR-6883-5p hsa-miR-6890-3p hsa-miR-6893-5p hsa-miR-7106-5p hsa-miR-7151-3p hsa-miR-7156-3p hsa-miR-7160-5p hsa-miR-887-5p hsa-miR-9-5p hsa-miR-92a-2-5p hsa-miR-93-5p hsa-miR-937-5p hsa-miR-939-5p hsa-miR-940
